Organism: Rattus norvegicus
Source: Gene Ontology annotations
Aspect: molecular function
Evidence codes: IBA biological aspect of ancestor; IEA electronic annotation; ISO sequence orthology; ISS sequence or structural similarity

Genes annotated directly (4):
- Slc31a2 (solute carrier family 31 member 2): enables, IBA; IEA; ISO
- Actb (actin, beta): enables, ISO; ISS (has input UniProtKB:F1LNR9; regulates transport of noradrenaline; occurs in neuron; occurs in locus ceruleus; has input UniProtKB:F1LNR9) PMID:18331289
- Hamp (hepcidin antimicrobial peptide): enables, ISO
- Snca (synuclein alpha): enables, IEA; ISO

Further genes annotated to more specific terms (196):
Lrrc38, Pln, Akap9, Kcnab1, Cav3, Tmem168, Kcns1, Atp1b1, Ywhah, Kcnip3, Gnb3, Kcnmb2, Kcne2, Mcub, Prkg1, Amigo1, Kcng4, Tmem237, Slc15a1, Ano9, Kcnmb1, Atp2a2, Atp1b2, Stoml3, Kcna5,
Bsnd, Chrna7, Rem2, Pacsin3, Stac3, Arfgap2, Lamp1, Gstm7, Bcl2, Stx1a, Cnih3, Gpd1l, Wnk1, Grm2, Fxyd7, Wnk4, Stac, Fgf13, Ptpn3, Cacng3, Nedd4, Kcnip4, Rangrf, Dlg1, Wnk3,
Unc93a, Stom, Cacng7, Nrxn1, Fxyd3, Kcnmb4, Gpld1, Scn2b, Oxsr1, Kcnip2, Kcnab2, Pde4d, Slc30a1, Micu1, Dpp6, Sting1, Cftr, Ace2, Ywhae, Stk39, Nalf2, Stimate, Cacnb2, Grm7, Sgk3,
Gstm2, Cacng4, Pcsk9, Lamp2, Rack1, Pde4b, Stac2, Sgk1, Nalf1, Fxyd1, Gnao1, Kcne4, Fxyd4, Cltrn, Commd1, Fkbp1a, Kcng3, Prkaca, Lynx1, Kcnb2, Gnb1, Pias3, Cabp2, Fxyd2, Camk2d,
Cachd1, Snta1, Nedd4l, Sclt1, Glrx, Rrad, Nrxn3, Gem, Akt1, Cacna2d2, Cabp1, Cacna2d3, Lrrc55, Cacng5, Wwp2, Kcnv2, Kcne5, Hpcal4, Slc5a3, Calm1, Stim2, Lrrc52, Kcns2, Kcns3, Nherf1,
Fkbp1b, Dpp10, Scn3b, Arpp19, Kcnb1, Agt, Actn2, Lrrc26, Tspan13, Snf8, Fxyd5, Cacng2, Flna, Scn4b, Prkcz, Fgf14, Ensa, Lrg1, Clcn2, Rem1, Kcnmb3, Adrb2, Stim1, Nos1, Pdzk1,
Kcnip1, Cacnb3, Cacng6, Tmc7, Hfe, Stoml1, Tnni3, Alox15, Kcng2, Gnb2, Calm3, Prkacb, Cacng8, Cacnb4, Rasa3, Scn1b, Sgk2, Kcne1, Fgf11, Cacng1, Tmprss3, Cav1, Prss30, Cacnb1, Atp1b3,
Itpr1, Nrxn2, Agrn, Atp2a3, Cabp4, Ank3, Fhl1, Kcne3, Kcnf1, Sumo1, Calm2, Ank2, Fxyd6, Kcnv1, Fgf12, Prss8, Grm3, Kcng1, Abcc9, Prkcb, Kcnab3

GO term: transporter regulator activity
Binds to and modulates the activity of a transporter.
Identifier: GO:0141108
Parent terms: is a molecular function regulator activity
Child terms with annotated genes: channel regulator activity (186); transporter activator activity (31); transporter inhibitor activity (49)
